Organism: Methylotuvimicrobium buryatense 5GB1
Source: iModulonDB, dataset modulome
Method: independent component analysis of an RNA expression compendium
Expression variance explained: 0.15%

Member genes:
- EQU24_RS00205: IS66 family transposase [Replication, recombination and repair]
- EQU24_RS00670: hypothetical protein
- EQU24_RS00675: c-type cytochrome [Energy production and conversion]
- EQU24_RS01555: hypothetical protein
- EQU24_RS01570: hypothetical protein
- EQU24_RS02320: DUF2452 domain-containing protein [Function unknown]
- EQU24_RS02325: hypothetical protein
- EQU24_RS02345: hypothetical protein
- EQU24_RS04225: hypothetical protein
- cobC (EQU24_RS05315): alpha-ribazole phosphatase [Carbohydrate transport and metabolism]
- EQU24_RS05870: hypothetical protein [Energy production and conversion]
- EQU24_RS05875: cytochrome c [Energy production and conversion]
- EQU24_RS05880: hypothetical protein
- mmoR (EQU24_RS05930): sigma-54-dependent Fis family transcriptional regulator [Transcription]
- EQU24_RS07015: cytochrome-c peroxidase [Energy production and conversion]
- urtB (EQU24_RS08455): urea ABC transporter permease subunit UrtB [Amino acid transport and metabolism]
- EQU24_RS10680: IS4 family transposase [Replication, recombination and repair]
- EQU24_RS10685: hypothetical protein
- EQU24_RS10960: hypothetical protein
- EQU24_RS11970: hypothetical protein [Secondary metabolites biosynthesis, transport, and catabolism]
- EQU24_RS11990: IS1595 family transposase [Replication, recombination and repair]
- EQU24_RS12085: hypothetical protein
- EQU24_RS13045: ISNCY family transposase [Replication, recombination and repair]
- ctaD (EQU24_RS14125): cytochrome c oxidase subunit I [Energy production and conversion]
- EQU24_RS14760: BON domain-containing protein [Function unknown]
- EQU24_RS14930: hypothetical protein
- urtA (EQU24_RS14935): urea ABC transporter substrate-binding protein [Amino acid transport and metabolism]
- EQU24_RS16195: hypothetical protein
- EQU24_RS16555: hypothetical protein
- EQU24_RS17380: hypothetical protein
- EQU24_RS17445: hypothetical protein
- EQU24_RS19095: hypothetical protein
- EQU24_RS19155: DUF2182 domain-containing protein [Function unknown]
- pmoB (EQU24_RS19305): methane monooxygenase/ammonia monooxygenase subunit B [Energy production and conversion]
- pmoA (EQU24_RS19310): methane monooxygenase/ammonia monooxygenase subunit A [Energy production and conversion]
- EQU24_RS19665: hypothetical protein
- EQU24_RS19880: hypothetical protein
- EQU24_RS20610: ISAs1 family transposase [Replication, recombination and repair]
- EQU24_RS21260: hypothetical protein

iModulon: 49 iModulon
Category: Uncharacterized
